# ZBTB21 (zinc finger and BTB domain containing 21)

Organism: Homo sapiens
Source: ChEA3 tissue library, lymphatic
Content: genes co-expressed with the factor in samples of this tissue

Co-expressed genes (300):
RP11-712B9.6 NONOP2 AL132640.1 TNFAIP6 RP11-478C6.4 AC004824.1 AC004824.2 RP1-223H12.5 RP11-792A8.3 IGKV1D-16 RPS17P5 AC010522.1 RP11-46H11.2 NECAP1 RP11-573M3.3 AC107081.1 RP11-417N10.5 AL590762.11 RP11-491H9.4 TUBB4BP2 CTA-276O3.4 RP5-1073F15.1 AC011742.3 AP000662.9 PPM1D
AL353662.1 PABPC1P3 RP4-673D20.5 RBBP8P1 MIPEPP1 TRAJ30 ZNF284 AC073657.1 TENT4B NFKB1 PTH2R AC016894.1 ARFGEF2 TRAJ4 IGKV3D-20 TRAJ17 CTD-2623N2.3 RP11-544M22.3 SDHDP2 RP11-829H16.5 KLF3P1 RP11-142L1.3 KRT8P34 NDUFA8P1 OR52U1P
AKR1B10P2 AC062016.2 RPL26P35 TBX4 IFNA5 CYCSP32 MTNR1B AANAT RP11-109M19.4 EIF2S2P5 AC006195.2 MKI67P1 MYL12BP2 CTB-20D2.1 RP11-383F6.1 CYP2B7P MGAT4EP RP11-378G13.2 EBAG9P1 AL645728.1 CH17-60O17.11 IGHVII-44-2D RUBCN RP11-15P13.1 CTB-10G5.1
RP11-182I10.1 RP11-807E13.2 RP11-77K12.7 RP11-883G10.1 RP11-588L15.1 PXT1 PIWIL2 AMD1P4 NUBP1 RPS3P2 AC131263.1 RPS20P15 RP11-212D19.5 RP11-314N13.10 AC013267.1 FAM221B AP001258.5 SNRPGP4 RP11-253I19.4 RPS4XP14 FAM228A COX7CP1 HMGN1P36 SRSF12 UPF3AP3
LHX4 STC1 RP11-300D11.3 RP4-631H13.6 ZNF519P4 BNIP3P27 BACH1 LTV1P1 RP11-428L21.2 RP11-114G11.3 RP11-383J24.2 PSMD10P1 ARHGAP19-SLIT1 UBE2CP2 CTC-308K20.4 RPL12P18 RPL34P6 RP11-708L7.9 POU5F1P6 MTCO2P2 ART1 RPL23AP35 OR8S1 CHST10 CYCSP55
STX8P1 RP11-30L15.4 CLN6 AL355480.2 MTND3P1 OR7E115P GAPDHP62 AC008522.1 PNLIPP1 RP11-684B2.3 MTND4P23 RP11-96O20.4 HIVEP2 RP3-342P20.2 RP3-391O22.3 FAM197Y6 ENPP7P8 MYL7 AP000936.1 RP11-1109M24.14 RP11-201O14.2 CTD-3116E22.6 CTD-2370N5.3 CTBP2P4 AC007347.1
AC092933.4 PPP1R13B GIT1 TRAJ8 TPM4P1 RP13-130D24.1 GS1-124K5.10 VRTN RPL35P2 HMGN1P3 KDM7A AL596220.1 PLSCR2 CTBP2P6 PNPLA5 RP1-27O5.3 PRMT8 CDH10 RP3-453I5.2 GDPD4 NUCLEOLINP1 AKR1D1 RP11-545M17.2 FAM193A GJB2
MAPK6P3 RP11-29H23.5 CNBD2 AL356289.1 NDUFB5P1 SUN3 RBMY2FP PABPC1P1 CTD-2349B8.1 HNRNPA1P3 CCDC62 FRMD7 RP11-718B12.5 TMED11P CTHRC1P1 AMT ZG16 DNAI3 RPL21P123 IGSF9B TRAJ10 CEP192 BCLAF1P2 BCL2L12 RPL7AP10
NSD3 RP11-692M12.5 HSF5 RP11-428G5.7 RP11-62J1.3 FTLP10 RAB7B RP1-37M3.8 CLEC9A ZNF365 CADM4 AC079248.1 RP11-322D14.1 TRAV8-6 OCLM CTC-454I21.3 RP11-420K14.3 ZNF92 RP5-837O21.2 RP11-423E7.1 GLIS3 OR7A17 CTC-512J12.7 OR10AE1P NSRP1P1
FOXI3 NDUFB8P2 MTRNR2L5 FZD10 GPR25 SLC18A1 IGKV1D-27 RLIMP1 RP11-166O4.4 DCT AL022397.1 RPL7P41 FAM9B CLIP1 SMTNL1 RP11-406H23.5 SIPA1L1 TLK1 RP11-267N12.2 AGGF1P8 AMBN CTC-435M10.3 RPS15AP10 CHRNB3 RP11-668G10.2
RP11-457M11.6 SAXO4 ZFP69B RP11-386I23.1 ALOX12P1 MTATP8P2 SHISAL1 PAPOLG RPL21P8 C10orf95 ZIK1P1 RP5-1000K24.2 IL1B FAM197Y2 RHOT1 SETP6 ZNF815P FOXF1 ASLP1 IL1A SLC22A9 RP11-401N16.2 RP11-1113L8.6 ZCCHC7 MEGF11
OFCC1 CCR7 FRAT1 RP11-368M16.3 MTRNR2L7 CRYGS RP4-604A21.1 FITM1 TRAV5 CLDN20 ATXN7 RP1-272E8.1 RP11-483G21.3 ADAMTS9 OR7E128P RP11-109N23.5 GID4 PAIP1P1 ATP13A3 ECT2L HNRNPA1P53 TRAJ3 SLC60A1 PABPC1L2A ZNF416
